# Klatskin tumor

Organism: Homo sapiens
Source: Enrichr library Rare Diseases GeneRIF Gene Lists
Set type: genes associated with a disease
Resource: https://www.ncbi.nlm.nih.gov/gene/about-generif

Genes (24):
ANGPT1, ANGPT2, AQP1, CUL4A, CXCL8, CXCR4, DUSP1, HIF1A, MACC1, MALAT1, MBD2, MET, MIR204, MIR373, MMP14, MMP2, MMP9, PIK3CG, PIWIL2, PKM, PRDX1, RUVBL1, SPARCL1, TEK
